# cAMP/PKA signal transduction

Organism: Candida tropicalis MYA-3404
Source: Gene Ontology annotations
Aspect: biological process
Evidence codes: IEA electronic annotation

An intracellular signaling cassette that starts with production of cyclic AMP (cAMP) by adenylate cyclase (either transmembrane or soluble), which activates protein kinase A, and ends with activation of downstream effectors such as the transcription factor CREB that further transmit the signal within the cell.

Genes annotated directly: acts upstream of or within, IEA (4):
CTRG_04268, CTRG_04858, CYR1, RAS1

Identifier: GO:0141156
Synonyms: cAMP/PKA signaling cassette
Parent terms: is a intracellular signaling cassette
